Organism: Mus musculus
Source: RegNetwork

Targets (971):
1600014C23Rik, 1700008J07Rik, 1700018L02Rik, 1700025G04Rik, 1700051A21Rik, 1700052K11Rik, 2010109A12Rik, 2310034G01Rik, 2610316D01Rik, 2810408A11Rik, 3110082J24Rik, 4930483O08Rik, 4930544D05Rik, 5930403L14Rik, 9130019P16Rik, A330009N23Rik, A330041J22Rik, Aamp, Abat, Abcc10, Abcd1, Abhd2, Acbd5, Acp1, Actl7a,
Actn1, Actr1a, Acvrl1, Adar, Adcy2, Adcy5, Adora2a, Afdn, Agfg1, AI314180, AI314831, Aire, Ajm1, Akirin1, Aloxe3, Ankhd1, Ankrd27, Ankrd28, Ankrd35, Ankrd63, Anks1, Ap2b1, Aplnr, Aplp1, Aqp5,
Arglu1, Arhgap10, Arhgef28, Arid1a, Arih1, Artn, Asb8, Ascl1, Astn2, Atf6b, Atg9a, Atosb, Atp5if1, Atp6v0d2, AU022754, AU040320, AV039307, Aven, AW554918, B3gnt4, B3gnt9, B4galt2, Bag1, Bag4, Bag5,
Bahd1, Barx1, Batf3, Bbs2, BC003331, BC017647, Bcl7c, Bcl9, Bcl9l, Bdnf, Bean1, Bend4, Bend6, Bhlhe40, Bik, Birc6, Blk, Blmh, Bmpr2, Brd10, Brd2, Brd3, Btbd1, Btbd3, Btbd9,
C2cd2, Cables1, Cacna1c, Cad, Calm3, Camk2b, Camk2g, Camk2n1, Camta1, Cap1, Capn7, Capzb, Carmil2, Carnmt1, Cavin1, Cavin3, Cbr3, Cbx6, Ccdc102a, Ccdc106, Ccdc142, Ccdc201, Ccdc34, Ccdc71, Ccdc81,
Ccdc85b, Ccdc85c, Ccdc88b, Ccdc92, Cckbr, Ccnjl, Ccnk, Ccser2, Ccz1, Cd40lg, Cdc14b, Cdc73, Cdh24, Cdk14, Cdk16, Cdk9, Celf5, Celsr3, Cend1, Cep41, Chd5, Chka, Chmp7, Chrm4, Chst14,
Ciao1, Cit, Ckb, Cklf, Clec11a, Clec16a, Clic1, Clmp, Clstn1, Cmtm4, Cnbd2, Cnnm1, Cnnm4, Cnot11, Cnot6, Cntfr, Col27a1, Cotl1, Cox14, Cpd, Cplx2, Cpsf7, Creb3l2, Creg2, Cry1,
Csnk1g1, Ctbp1, Ctcf, Ctdsp1, Ctf1, Ctnnb1, Cuedc1, Cyc1, D130020L05Rik, D330041H03Rik, Dab2ip, Dbil5, Dbnl, Dbp, Dcaf6, Dcun1d4, Dcun1d5, Ddhd1, Ddx17, Deaf1, Depdc5, Det1, Dgka, Dhrs11, Dipk2a,
Dlg3, Dlg5, Dlgap4, Dlk1, Dll4, Dlx1, Dmtf1, Dnah10, Dnajc7, Dnal4, Dpy30, Dpysl3, Drap1, Dtnb, Dusp1, Dvl2, Ebf3, Eda, Edem1, Eef1akmt1, Efna3, Efnb3, Egr2, Ehbp1l1, Eif4enif1,
Eif4g2, Eif5, Elapor2, Elavl3, Eml2, En1, Enoph1, Eomes, Epc2, Erf, Espn, Esrra, Etnk2, Exoc8, Fa2h, Fam117a, Fam131b, Fam193b, Fam221b, Fam246a, Fam43a, Fam43b, Fam89b, Fancm, Fau,
Fbxo44, Fbxw11, Fbxw2, Fes, Fgf20, Fhl2, Fkrp, Foxa1, Foxd2os, Foxd3, Foxe1, Foxi3, Foxl2, Foxo1, Foxo4, Foxp4, Foxq1, Frey1, Frmd5, Frs3, Fsd2, Fyn, Fzd5, Fzd9, G630025P09Rik,
Gabbr1, Gabbr2, Gabrq, Galnt10, Garin5a, Gata2, Gch1, Gclm, Gfra1, Ggn, Git1, Gjd3, Glcci1, Glg1, Gm12992, Gm13889, Gm14204, Gm15417, Gm16701, Gm16793, Gm16861, Gm16998, Gm20199, Gm20324, Gm20605,
Gm5089, Gm5105, Gm5577, Gm7367, Gm7854, Gm9767, Gmps, Gna12, Gnat1, Gpd2, Gpr27, Gpr88, Gpt, Grb2, Grid1, Grik3, Grin1os, Grin2a, Grk4, Grm3, Grm6, Grp, Gsk3a, Gsk3b, Gtpbp1,
Gucy1b1, Gucy2e, H4c16, Hcn4, Hdac3, Hdgf, Heca, Hectd1, Hectd4, Hes5, Hic1, Hint2, Hivep2, Hmg20b, Hmga1, Hmga1b, Hmgxb3, Hoxa10, Hoxa3, Hoxc12, Hoxc4, Hoxc6, Hoxc9, Hoxd10, Hoxd13,
Hr, Hs3st2, Hs3st3a1, Hs6st1, Hs6st3, Hsf4, Hspb1, Hspbap1, Hspe1, Icam1, Icmt, Ift122, Igdcc3, Igf1r, Igf2, Igf2os, Igsf1, Ikzf1, Il17d, Il18, Inafm2, Inhbb, Inppl1, Ints12, Irak1,
Irf2bp1, Irf2bpl, Irs2, Irx3, Jade1, Jade2, Jag1, Jag2, Kansl1, Kat5, Kbtbd13, Kcng3, Kcnk1, Kcnk15, Kcnk3, Kcnk9, Kcnma1, Kcnmb4, Kcnq2, Kcns2, Kcns3, Kctd1, Kctd12, Khsrp, Kif13a,
Kif2a, Klf10, Klf13, Klf14, Klf5, Klf7, Klhdc8b, Klhl25, Klhl33, Kpna3, Krt33a, Krt33b, Krt39, Lad1, Lef1, Lgr4, Lhx1os, Lhx2, Lhx6, Lmnb2, Lonrf1, Loxl2, Lrch4, Lrg1, Lrp2,
Lrp3, Lrrc42, Lsamp, Mab21l1, Mafb, Map1b, Map2k4, Map3k5, Map3k6, Mapk4, Mapk8, Marchf5, Marchf7, Matcap1, Mecp2, Med12l, Mettl17, Mex3b, Mfhas1, Mfsd11, Mgat2, Mgat3, Mios, Mir133c, Mir15b,
Mir16-2, Mir17, Mir17hg, Mir18, Mir183, Mir1902, Mir1907, Mir1956, Mir195a, Mir196b, Mir19a, Mir19b-1, Mir203, Mir208b, Mir20a, Mir212, Mir219a-1, Mir22, Mir22hg, Mir26b, Mir2861, Mir3107, Mir330, Mir3960, Mir483,
Mir497, Mir5097, Mir5130, Mir5131, Mir5132, Mir5135, Mir6361, Mir6393, Mir6396, Mir6410, Mir6420, Mir684-1, Mir718, Mir762, Mir9-3, Mir92-1, Mir96, Mira, Mlf2, Mll2, Mllt10, mmu-let-7a-2-3p, mmu-let-7a-5p, mmu-miR-107-3p, mmu-miR-107-5p,
mmu-miR-1224-3p, mmu-miR-1224-5p, mmu-miR-146b-3p, mmu-miR-146b-5p, mmu-miR-15b-3p, mmu-miR-15b-5p, mmu-miR-16-2-3p, mmu-miR-16-5p, mmu-miR-17-3p, mmu-miR-17-5p, mmu-miR-183-3p, mmu-miR-183-5p, mmu-miR-1843a-3p, mmu-miR-1843a-5p, mmu-miR-18a-3p, mmu-miR-18a-5p, mmu-miR-195a-3p, mmu-miR-195a-5p, mmu-miR-196b-3p, mmu-miR-196b-5p, mmu-miR-19a-3p, mmu-miR-19a-5p, mmu-miR-19b-1-5p, mmu-miR-19b-3p, mmu-miR-1b-3p,
mmu-miR-1b-5p, mmu-miR-203-3p, mmu-miR-203-5p, mmu-miR-208a-3p, mmu-miR-208a-5p, mmu-miR-208b-3p, mmu-miR-208b-5p, mmu-miR-20a-3p, mmu-miR-20a-5p, mmu-miR-212-5p, mmu-miR-217-3p, mmu-miR-217-5p, mmu-miR-219-1-3p, mmu-miR-219-5p, mmu-miR-22-3p, mmu-miR-22-5p, mmu-miR-223-3p, mmu-miR-223-5p, mmu-miR-26b-3p, mmu-miR-26b-5p, mmu-miR-29a-3p, mmu-miR-29a-5p, mmu-miR-29b-1-5p, mmu-miR-29b-3p, mmu-miR-300-3p,
mmu-miR-300-5p, mmu-miR-3086-3p, mmu-miR-3086-5p, mmu-miR-31-3p, mmu-miR-31-5p, mmu-miR-3107-3p, mmu-miR-3107-5p, mmu-miR-330-3p, mmu-miR-330-5p, mmu-miR-345-3p, mmu-miR-345-5p, mmu-miR-3471, mmu-miR-376a-3p, mmu-miR-376a-5p, mmu-miR-376b-3p, mmu-miR-376b-5p, mmu-miR-381-3p, mmu-miR-381-5p, mmu-miR-466f, mmu-miR-483-3p, mmu-miR-483-5p, mmu-miR-487b-3p, mmu-miR-487b-5p, mmu-miR-497-3p, mmu-miR-497-5p,
mmu-miR-5132-3p, mmu-miR-5132-5p, mmu-miR-539-3p, mmu-miR-539-5p, mmu-miR-5615-3p, mmu-miR-5615-5p, mmu-miR-5623-3p, mmu-miR-5623-5p, mmu-miR-5625-3p, mmu-miR-5625-5p, mmu-miR-5626-3p, mmu-miR-5626-5p, mmu-miR-654-3p, mmu-miR-654-5p, mmu-miR-684, mmu-miR-873a-3p, mmu-miR-873a-5p, mmu-miR-874-3p, mmu-miR-874-5p, mmu-miR-9-3p, mmu-miR-9-5p, mmu-miR-92a-1-5p, mmu-miR-92a-3p, mmu-miR-96-3p, mmu-miR-96-5p,
Mob4, Mpzl1, Msl1, Msx1os, Mtch1, Mtmr4, Mtnap1, Mxd4, Mxi1, Myb, Myo9a, Nab1, Nacc1, Naglu, Nbl1, Ncbp2, Nckap1, Nckipsd, Ncoa7, Ncor1, Ncs1, Ndc1, Ndufa11, Nectin1, Nedd4l,
Neurod2, Nf1, Nfatc1, Nfatc3, Nfatc4, Nhs, Nkx2-1, Nkx2-2, Nol4l, Notch3, Notum, Npas2, Npas4, Npcd, Nptx2, Nptxr, Npw, Nr2f1os, Nr2f2, Nr3c2, Nrf1, Nt5c2, Ntng1, Ntrk1, Nudt18,
Nxnl2, Olfm1, Osbp, Osbpl7, Otud3, Otud7b, P4ha3, P4hb, Pabpn1l, Pafah1b1, Parp6, Patz1, Paxbp1, Pbrm1, Pcdh1, Pcif1, Pdcd2l, Pde2a, Pdgfa, Pdgfra, Per2, Pgam2, Pgbd5, Pgls, Phf2,
Phpt1, Pias3, Pigl, Pigv, Pim3, Pitpna, Pja2, Pkd1, Pkdcc, Pkp4, Plagl2, Plekha5, Plekhm2, Plxnb1, Plxnc1, Polg, Polr3gl, Pomgnt1, Ppm1a, Ppm1d, Ppp1r13l, Ppp1r9a, Ppp2ca, Ppp4r1l-ps, Ppt2,
Prdm12, Prdm16, Prima1, Prkce, Prmt8, Prr7, Prrx2, Psd, Psen1, Psip1, Psme3ip1, Ptch1, Pten, Ptgds, Ptk6, Ptpra, Ptprj, Purb, Pym1, Qki, Qrich1, R3hdm4, Rab12, Rab22a, Rab35,
Rab40c, Rab43, Rabl6, Rad21, Rag2, Ralgds, Ranbp1, Rasa1, Rasa3, Rassf3, Rassf5, Rbbp7, Rbfox2, Rbm20, Rel, Relch, Rell2, Rere, Retreg3, Rexo1, Rfc1, Rgs20, Rhbdl1, Rhbdl3, Rhoq,
Ric1, Ring1, Rmrp, Rnf13, Rnf227, Rpia, Rpl28, Rps7, Rrad, Rreb1, Rtf1, Rtn3, Rtraf, Ruvbl1, Sall3, Samd8, Sap130, Sart1, Sav1, Sbk1, Scarf2, Scn5a, Sco2, Scrt1, Scube3,
Scx, Scyl1, Sdc1, Sel1l3, Sema3f, Sema6c, Sephs1, Setd1b, Setd5, Sfxn2, Sgms1, Sh3pxd2a, Shisal2b, Shkbp1, Siah2, Sik1, Sirt2, Six3, Ska3, Slc14a2, Slc22a8, Slc25a28, Slc25a33, Slc2a1, Slc35b4,
Slc44a1, Slc6a9, Slco2a1, Smarcd3, Smarce1, Smg1, Smim10l2a, Smo, Sncaip, Sned1, Snora28, Snord17, Snta1, Sntg2, Snx18, Snx24, Snx30, Snx5, Socs7, Sowahd, Sox12, Sp5, Spag8, Spag9, Spats2,
Spin1, Spns2, Sptbn4, Sqor, Srf, St3gal5, St6galnac3, Stag3, Stk11, Stmn2, Stoml2, Strn4, Stub1, Sugct, Synj1, Syt12, Syt13, Syt17, Syt9, T, Tac2, Taf11, Taf4b, Taf5, Tafa5,
Tanc2, Taok2, Tapt1, Tasor, Tbc1d14, Tbc1d4, Tcam1, Tceal3, Tcf15, Tcf20, Tcf7, Tcta, Tfeb, Tgfb1, Thoc6, Thrap3, Timm23, Tjap1, Tll2, Tmed2, Tmem131, Tmem145, Tmem190, Tmem198, Tmem238,
Tmem25, Tmem28, Tmem52, Tmem8b, Tnfrsf12a, Tnk2, Tnrc18, Tnrc6c, Tns1, Top1, Tpr, Tra2b, Trappc2l, Trappc3, Trhde, Trim28, Trim33, Trim39, Trim8, Trpc6, Tsc22d2, Tshz3, Tsks, Tspan18, Tssk3,
Ttc7, Tusc1, Twist1, Txndc11, Ubald2, Ubap2l, Ubash3b, Ube2a, Ube2l3, Ubtf, Ugcg, Unc5a, Unc5c, Unc80, Unc93b1, Usp12, Usp27x, Usp49, Usp6nl, Vav2, Vav3, Vezf1, Vpreb1a, Vps13a, Vps18,
Vstm2b, Vwa7, Wbp1, Wbp1l, Wdfy3, Wdr20, Wdtc1, Whr1, Whrn, Wipi2, Wnk2, Wnt2, Wnt3, Wtap, Xpo7, Xpr1, Yars1, Yipf3, Ywhab, Ywhae, Ywhag, Ywhaq, Zbtb14, Zbtb42, Zbtb45,
Zbtb5, Zcwpw1, Zdhhc1, Zdhhc5, Zdhhc7, Zfp143, Zfp367, Zfp36l2, Zfp462, Zfp503, Zfp516, Zfp574, Zfp62, Zfp653, Zfp664, Zfp688, Zfp704, Zic1, Znhit2, Zranb3, Zzef1

Regulator: Pax5 (paired box 5)
